# MYB27 binding targets

Organism: Arabidopsis thaliana
Source: Plant Cistrome DAP-seq (O'Malley et al. 2016)
Assay: DAP-seq on PCR-amplified, unmethylated leaf genomic DNA
Peaks: 5149
Target rule: peak summit from 1,000 bp upstream to 200 bp downstream of the gene start

Genes with a peak near their start (1714):
AT1G67700, PEL1, PAM68, GALS2, VPS11, AT5G53420, AT1G68040, AT2G30730, AT3G26855, bZIP42, AT5G26262, SURF1, AT4G20820, BARD1, YDA, AT4G06639, AT5G10060, AT1G52140, NSP1, AT4G35980, AT5G25425, AT4G22870, AT4G33080, AT2G14692, PUM2,
TUA3, BAN, AT1G26640, AT2G34730, AT2G47660, DEG2, AT1G05980, AT1G56612, AT3G58220, TRN2, AT3G17500, AT3G04360, AT1G80865, AT5G03400, AT1G48160, AT1G21770, ADPG1, AT3G62050, AT2G17500, PTAC7, AT3G44970, AT5G37790, ATMDAR2, UDG4, iqd15,
AT3G46750, MYB43, AT1G18170, AT4G26940, AT3G55170, AT5G50801, ARF19, NCED5, PDE345, TPS02, WRKY56, AT2G41360, DRL1, AT5G11340, AT1G69610, PDLP7, AT4G26480, AT3G58580, CYP81D11, ALC, AT1G24530, JMT, AT4G19645, AT1G55805, RSH3,
AT3G16210, AT4G20030, AT1G71110, AT1G51970, AT2G22530, AT3G04540, AT2G29600, AT3G29630, AT4G14368, AT3G09595, AT1G74300, AT5G37000, AT3G28480, AT4G05091, AGP6, GRP-3, AGL91, AT1G56530, AT5G41460, AT3G29010, G3Pp1, GLX2-1, AT3G03776, SDG2, AT4G29970,
AAP8, AT2G18890, WRKY24, BCAT3, AT5G25550, RPS15AD, SCRL6, AT3G04960, CHR38, UVR3, AT5G38730, AT5G17795, AT1G44010, AT3G05060, FUR1, GUS1, DIR1, HCD1, SAMBA, RPS5, NF-YA2, bHLH115, AT2G01020, EXO70A2, PEN2,
AT3G54680, GA2OX4, AT5G18970, AT1G56400, TET2, AT4G40011, AT1G42440, AT2G33510, AT3G23300, AT2G03250, AT3G03890, AT1G72010, cPT5, AT4G22560, AT1G58242, CKL2, AT5G20890, GLDP1, KAB1, GER1, AT5G40340, AT1G78480, DYL1, ACA11, YSL7,
AT2G41470, scpl39, AT5G03620, AT3G02880, nPAP, AT3G20390, AT3G02320, AT5G57830, HMT3, AT3G62180, AT5G03406, AT1G79640, FER3, VIIIB, AT2G40070, AT1G02110, AT3G18773, AT3G32200, AT5G63270, AT1G06550, MYB63, AT1G65830, LSM1A, RAD23D, AT5G40470,
AT3G24180, AT2G40008, CRR7, CYP86A2, POLA2, PAP14, AT5G02550, AT5G55550, AT3G55646, AT4G09784, GCL1, IPT3, VAB1, AT3G30705, SCO3, LCR56, AT4G29550, AT1G57980, OPR2, MIR835, MES15, ECP63, SETH6, NUB, TET3,
AT4G32470, AT5G51950, AT1G56700, AT1G07460, AT4G30750, AUF1, TPPJ, AT3G62430, IVD, AT3G16880, AT3G62270, AT1G04700, AT4G11000, AT1G72580, AT3G48115, AT1G69170, CIPK4, MSRB7, AT4G24975, AT1G72950, MKK9, AT5G23840, AT3G22180, AT3G22250, OTP85,
AT1G10000, UGT73B2, BBD1, AT2G01021, AT4G01335, CYP71B22, AT3G42628, AT1G64330, RPL12-B, AT5G23690, AT5G10340, AT2G22805, AT5G65550, AT4G36032, AT2G05915, AT2G02970, AT4G21620, HISN6B, TRM10, RHS6, CYP71A23, GRIK1, AT1G14430, AT4G18860, AT3G27640,
AT1G68030, AT3G49560, AT2G46915, AT5G07571, TAFII21, AT4G28030, AT5G08139, AT1G55615, AT3G42390, AT4G03405, AT3G52990, WRI4, AT4G24910, AT3G50290, AT2G20921, PMEPCRF, AT5G11600, YUC9, RHD3, VHA-E2, AT4G32030, AT4G16695, CcdA, AT1G33890, AT3G14320,
AT5G16720, AT5G61660, AT4G35725, AT2G06090, AT4G12060, EIF4G, PTR5, SZF1, AT4G00695, AT3G49440, PTAC18, PBL1, AT4G06676, AT4G00755, AT5G39220, NSH3, HB6, AT4G34790, AT3G59845, AT1G23680, AT1G80510, CIPK18, AT2G38823, AT2G19000, AT4G13760,
AT5G01225, AT5G42610, AT3G23550, TPR2, MYB56, AT1G50040, AT1G11240, AT5G50915, AT1G69570, AT2G34530, AT1G76070, AT2G44250, AT1G57610, HTB11, AT1G56310, AT5G27238, AT2G01023, AT5G28931, IAA20, PDLP3, AT2G21100, AT5G46150, AT1G02870, AT5G56770, AT3G47342,
AT5G49130, NIG, ABCB13, SYP125, AT1G68238, AT2G10537, AT2G07360, SNL6, AT4G33110, IAA12, AT4G31100, AT1G22470, AT1G67250, CLE26, MTHFR1, AT2G17830, AT5G23680, AT1G11330, AT5G48530, AT2G29660, ICE1, AT1G51400, AT5G04860, AACT1, AT5G41110,
RID3, AT5G59385, AT2G36860, TOPP2, AT3G22080, AT2G47500, AT3G48840, AT3G09975, OBF5, AT3G28220, CSDP1, AT5G49840, NRT1.1, AT4G33420, AT5G20820, CFM2, NDC1, AT3G23460, AT3G23310, EMB3114, AT3G30456, AT2G41640, PTR1, LTI78, AT1G16000,
AT5G03830, BAG6, DCL3, ZPR1, GGP3, AT3G53294, AT1G56060, AT2G25185, SMO2-1, AT1G56520, AT1G80520, CYP94B3, AT2G46550, AT4G00955, AKR2B, AT1G53330, FRO3, AT5G58540, AT5G12050, XTH2, AT3G59080, AT4G14320, AT5G19060, AT5G29054, PRE5,
AT3G58570, AT1G52680, AT3G51320, AT3G60700, HDG9, WLIM1, AT3G46880, PME3, CNGC7, AT2G36280, AT3G17130, AT1G54850, SRO1, AT2G18570, TRM18, AT2G37070, AT3G50850, AT5G46600, NSP4, AT2G38152, AT5G16160, AT3G13228, FAR1, KAT5, MEE3,
AT2G19360, AT3G51350, AT1G32090, ATHXK4, CTF2A, DGK5, AT1G71000, AT1G67130, BASS2, ARF1, FRA1, CHIL, AT5G63710, ALMT1, AT2G23820, CBL1, AT5G27967, AT2G21430, PES1, AT4G36850, CEP1, AT4G02420, AT1G60890, AT5G06890, AT3G42060,
AT2G22230, AT1G49800, AT3G01690, AT5G41130, AT2G01010, TIFY8, AT1G47480, AT3G53370, MIR869, AT4G09780, AT5G66550, PHT3;1, AT3G23930, AT5G58160, AT5G14720, AT1G42120, AT4G10890, RGF8, AT5G56040, LOX6, AT1G15490, FIP2, AT5G37150, AT1G67580, AT4G30400,
VIP4, AT1G57906, AT5G58530, AT5G44400, PDH-E1 ALPHA, AT5G58375, AT5G61865, AT1G75550, TIM44-2, XTH5, AT2G20970, AT1G10900, AT5G46810, AT4G14450, AT3G12760, AT4G01790, AT2G22370, AT4G03410, AT5G52130, AT1G68710, AT5G48175, AOX1C, AT5G54531, MYB7, AT3G16670,
AGL61, AT4G14345, LBD20, APG1, AT1G75290, AT1G48570, AT4G31320, AT5G21950, AT1G48610, MPK1, AT2G43870, AT4G15820, arpc2b, AT5G53930, AT1G58110, AT1G30080, LBD15, AT1G51250, MIR413, SLAH1, PAO5, AT1G73530, AT1G50140, AT1G17830, AT2G36500,
MYB76, UBP9, PIRL6, ATE2F2, AT3G47050, FBA4, AT3G57890, UGT88A1, IDL1, UBC33, AT4G08555, AT1G67635, MORF1, NPQ4, AT2G11891, AT4G23090, AT3G07010, AT1G61060, NSL1, LOV1, AtRZ-1b, AT3G52490, AT3G25280, CXE18, NIP1,
AT5G24430, AT1G03640, AT1G21780, AT3G05975, AT1G56233, AT2G22942, AT5G20290, AT4G04980, AT2G23985, RHA1B, DMS3, HTA2, AT4G26910, CHIA, AT5G12410, AT3G62260, UMAMIT34, CYP71B14, AT2G21570, BNS, AT5G22550, AT1G31550, PMT6, QWRF8, AT3G58260,
AT1G06002, AT5G48420, AT1G22290, AT2G19300, AT3G45260, AT1G49260, MYB81, AT3G05425, AT5G35470, AT1G07795, EMB2759, AT3G52285, AT5G63220, CPK23, AT4G27240, AT4G32100, AT1G59535, HSL2, CER3, AT2G34800, MSRB8, OCT6, MES16, AT2G18630, AT1G28180,
AT4G24070, AT3G62850, AT1G53801, AT5G25170, NGA2, AT3G23245, AT5G24350, LPPbeta, AT4G08360, AT1G72410, AT1G52820, AT4G03600, AT5G10020, WRKY19, AT2G12475, AT5G41490, AT5G59790, AT3G51057, AT5G45450, AT1G73066, AT4G32120, AT2G34020, AT1G72240, CYP86A4, PSD3,
AS2, AT3G58950, AT3G15760, CPK18, AT5G42232, AT3G45245, SWEET11, AT5G44730, AT3G09630, SPP1, AT5G44220, AT3G31430, AT3G21340, AT1G15002, PLP5, XBCP3, PDF1.2c, AT1G17030, iqd21, PSL4, ARPC3, AT3G15350, AT4G04745, PAP1, CB5-B,
AT3G18620, AT1G23560, AT3G22810, CRLK1, AT2G22880, AT4G10510, AT4G26965, ATSPO11-1, AT4G03420, UPS2, AT5G47530, AT1G05540, AT3G50030, AT5G11225, AT2G34540, IQD3, CYCB1;5, AT1G51310, HK1, AT1G76065, AT3G22436, AT3G25160, AT5G20225, SUC2, CASP5,
AT4G35410, YUC8, AT5G46100, AT4G15545, AT1G62240, UBP18, RHM1, TERT, DEAR3, AT1G75970, ATA1, CCH, BOU, AT1G31485, AT1G22630, AT5G04090, IREG3, HRS1, ILL6, CIPK8, BT5, AT5G10070, IQD20, AT5G62350, AT5G53920,
AT5G47600, WRKY42, BGLU17, AT1G45231, OBP1, AT4G02170, AT5G37170, KNAT5, AT1G77830, AT5G07675, MIF3, AT5G51680, CBL3, CDEF1, VEP1, AT5G63640, AT1G02150, AT3G54250, AT3G46875, ZDS, TOPP8, AT5G17010, AT3G10040, AT1G14688, AT5G62865,
AT4G20320, AT3G23160, AT3G48940, AT5G51390, AT1G01500, ACBP6, LACS6, AT2G18210, VPS45, BIR6, AT1G13910, AT3G16960, TOPP4, AT5G63350, TOPP1, MLO11, GDH3, SERAT1;1, UBQ3, YSL3, SNRK2.7, TTG2, VFB3, AT3G02560, ABCB9,
AT5G22670, AT5G06940, AT3G30370, AT2G34186, ALA2, ZF1, AT3G55672, UMAMIT33, AT2G33710, AT5G25970, SPP, CYSD2, AT4G24060, AT3G26340, AT4G01355, AT2G31432, ANK, AT2G42310, CLE19, AT5G10660, AT1G23350, AT3G02315, AT3G60238, AT2G33705, MYB6,
RTV1, AT3G14960, MDAR1, AT5G49525, AT3G58140, AT5G16920, AT3G06440, AT5G35120, AT1G19970, AT2G15580, PHV, TBL31, UXS4, SCRL18, AT4G35220, HEMD, AT4G11970, AT1G54775, ERF12, ESP, AT4G11290, TSBtype2, AT5G56365, SUS4, AT1G64650,
AT3G27630, AT5G17190, AT3G24190, AT1G02700, UMAMIT36, PDF2, AT3G50690, LTA2, AT2G21120, AT1G49740, AT4G15680, AT3G59940, ATG8E, AT2G45810, AT5G07400, AT1G01230, AT1G79130, KPL, FBA6, MAP70-4, AT3G06970, AT5G03930, GLOX1, DOT1, AT3G15630,
AT5G50740, AT3G14600, PIP1C, AT4G01330, KUP10, AT3G05270, AT4G25930, SDE5, AT3G21330, MYB0, OFP2, ADR1-L3, AT1G15150, TPS1, AT5G12360, AT3G48510, AT1G12064, AT3G61410, AT5G09880, UGT74F1, AT2G22345, AT1G34040, ABO5, HB52, PP2-B5,
AT2G43261, TRM9, MYB120, SCPL13, AT3G45840, SR, CYP81D5, SQP1, AT4G36860, DRP5A, CYP96A11, AAE2, AT1G30660, AT2G22340, THA1, AT3G09980, ATMAP65-6, AT3G41979, CDC20.2, AT1G62045, AT3G03700, AT5G32619, AT1G30580, AT3G25270, AT3G22910,
AT1G15170, AT3G05640, AT1G51745, AT1G31490, AT2G31610, AT5G19485, AT3G15180, GolS10, AT1G76960, AT5G50040, AT4G13860, AT3G07710, SMT3, AT5G61300, COR27, AT1G54840, HAI2, APG10, AT5G23750, AT1G01490, TBL38, PHT1;4, ATGSTF13, AT1G01570, AT1G77840,
AT5G36930, PCL1, AT2G27950, AAE16, AT5G37474, ERF38, AT5G45360, FLR1, AT5G63630, AT3G15395, RTFL15, AT5G47980, AT1G13130, AT3G12340, AT3G42630, OTS2, AT5G41685, AT3G19370, MSD1, GRP19, Tic20-V, CPK14, MKK10, OFP17, iqd17,
AT2G22440, AT4G24130, AT5G58620, AT2G39500, AT5G65300, CML23, AT2G25560, AGP2, AT2G38304, AT3G18020, OTP82, AT2G26750, AT1G65810, AT2G37030, AT4G36150, AT5G18160, CAK4, AT3G11100, AT1G50620, G6PD5, TPS21, LRB1, FRS10, AT5G50900, AT4G14200,
AT1G14560, AT3G15080, AT3G26040, Cpn60beta3, AT4G23120, AT1G64235, LEA7, AT3G51190, UBC31, SDG25, ATSAC1, HAI3, AT4G37710, AT5G52810, AT4G15960, AT1G30780, AT3G25190, AT4G14350, AT1G60370, NUDT8, AT1G48280, AT2G25670, PUT1, ATU2AF35A, AT1G49730,
AL2, MIPS3, AT3G15720, AT4G17620, AT5G64650, SKP1, AT5G61260, AT4G18815, AT5G60580, CUL1, LHCB2.2, PMAT2, AT3G27510, LD, AT5G40570, AT5G10580, AT1G58310, AT1G73890, AT4G09440, AT1G05380, AT1G60360, AT5G25430, CRK37, WOX14, LNG2,
AT1G76600, AT1G72590, AT3G11325, AT5G64401, SCRL27, RBL1, PAL4, TGA3, AT1G27490, IAA6, AT1G51055, AT2G30350, U2AF35B, AT1G71360, DCL4, REME1, AT1G78560, ABA4, ESC, RVE8, SBE2.1, PGM, AT5G47430, GATL2, CRP4,
AT3G41768, AT5G27930, AT3G20555, AT1G31040, AT3G06170, AT3G13660, AT3G50764, AT1G61670, GAD, MCM5, AT1G24147, AT1G21080, AT1G28281, AT2G38090, RAD23C, LSU3, WRI1, CPK31, AT5G35430, CYSD1, AT1G72510, AT5G42223, AT1G31130, AT5G47710, AT3G18870,
AT3G46310, DER2.1, AT4G35670, ABF1, AT3G19100, AT4G20690, CYP96A2, AT5G57820, LBD1, AT3G61723, AT1G11850, MIR849, CLE42, AT5G65880, AT5G17250, AGL49, CRK12, AT4G20300, FAD6, AT5G63280, AT2G26100, FRS8, PLP8, AT1G29540, MTM1,
AT1G47330, AT5G26360, AT5G53720, VIM1, AT2G34190, AT5G03250, AT2G08986, AT3G46240, AT3G46630, AT5G24610, AT1G61150, MYB49, AT1G73350, APC11, AT3G27415, AT5G09580, AT1G11590, UBC17, AT1G72180, AT1G62160, MES13, MED6, CYP735A2, DCP5-L, AT1G26208,
TBL7, COBL5, AT4G27570, GDU1, AT1G23240, AT4G24170, AT2G18917, AT3G12470, GAD4, AT2G40116, AT3G28040, OCT1, GSTU4, PP2A-2, B70, NRPD2A, AT5G23535, AT5G01720, AT3G02555, AT2G29654, CLE6, AT5G34828, SAPX, AT3G27410, AT2G36770,
ACX2, sks11, AT3G51325, AT2G44820, AT3G56350, LON4, AT3G30805, ASP4, DECOY, AT3G09990, WIP2, AT3G15070, AT3G62040, AT1G03830, AT3G56360, AT2G02730, LCR7, AT2G14290, NRP2, AT3G57110, AT2G46850, AT2G23900, NF-YA3, AT3G50120, AT2G24240,
AT1G49470, AT2G36240, AT5G52760, AT1G74820, AT2G36650, AT5G47510, AT4G21902, STP6, AT3G57540, AT3G19520, AT1G12211, AT3G55180, AT3G50230, AT3G63210, AT5G63930, AT5G28237, AT4G11355, AT5G38310, CP31B, PP2-B14, AT5G27330, AT3G30160, EXPA18, AT1G79150, AT5G55510,
APG5, PAL2, AT2G40240, AT1G03545, PR1, AT1G10417, MSP2, AT5G53710, AT5G43185, AT5G16170, AT3G60710, ORP1B, POLH, AT3G07720, DL1E, AT3G01400, ARF3, BCB, AT1G63490, AT1G75580, UMAMIT41, AT5G09755, AT3G20690, AT1G12440, LINC2,
MT1C, IAA15, AT4G17680, PROPEP3, AT3G05050, AT3G45800, AT5G35732, AT3G15770, AT1G26620, AT2G21185, AT2G44430, AT4G04404, AT2G29360, AT5G65120, scpl25, AT4G29450, AT4G03380, AAE7, AT5G65380, AT1G76230, AT3G26770, CEL5, AT1G63580, AT3G14380, AT4G15980,
AT2G43440, AT5G54560, AT5G10080, AT2G28540, RS40, HIPL2, AT3G18560, AT1G12451, AT4G35655, MIR830, ABCB28, AT2G27270, WNK1, AT5G02240, AT1G36970, AT1G54610, CCR1, AT5G16740, RR20, AT5G06030, AT3G13510, NIT1, AT1G71710, OZF2, SnRK1.3,
AT2G43871, AT5G26700, QUL2, AT1G17430, DEG3, PERK12, HMG1, AT4G13220, AT5G07620, AOP3, AGP19, GDU7, AT1G61300, AT5G23240, AT5G37750, NRPB1, AT2G21360, DIR6, AT1G12320, AT1G64370, AT1G55890, AT2G44130, GPAT7, GSL8, AT2G14045,
AT1G21090, ALDH3H1, AT1G12000, AT1G09880, CaS, HAG2, FLS2, AT3G25855, SOS3, AT5G52380, AT4G16141, SFR6, AT5G47700, AT2G29340, DUF4, AT3G49840, AT3G26935, AT2G20920, AT3G51390, AT1G14040, AT3G07425, PDF1A, AT1G49520, AT2G41410, ECT1,
AT4G21630, EMB3147, AT5G36100, AT1G47946, AT3G51400, GAUT12, AT2G30720, AT1G09575, AT3G28216, AT3G44171, ATPMEPCRD, AT4G15610, AT4G38520, AT3G46110, MIR164b, FAAH, AT4G33865, UBC20, CLPB3, FAB1, AT2G42835, TPX2, AT2G45940, AT2G24580, AT5G67455,
AT2G31600, AT1G64610, PRK5, TKI1, AT5G14050, AT3G48760, AT2G37200, DAD2, AT4G18670, KCS1, AT2G18560, ACP3, AT3G11760, AT1G76170, LBD32, AT2G22070, AHP3, AT1G52415, MYB3, AT2G32430, AT5G35170, PGSIP5, AT3G58330, AT1G62150, AT5G52770,
AT5G22840, AT4G12500, AT3G46901, CIPK23, AT5G11460, AT2G35585, AT4G21640, AT4G37880, AT1G01350, AT3G57400, AT1G23300, AT2G37480, Mik, AT4G39970, AT1G65720, AT1G27300, MPK17, AT1G50930, AT1G36990, CYP81D1, AT3G10290, AT1G66020, ATG12A, AT4G18250, AT3G28950,
AT5G32460, AT3G25660, AT1G10280, IPT1, AT3G62960, LAS1, EMB2745, AT3G45555, AT1G79710, AT3G41762, MAPR3, AT5G47435, AT2G42060, CPK4, SK4, SIS, CNGC6, RAN2, AT5G39080, CYP716A1, VAP27-1, AT4G35810, sks5, AT1G65920, AT2G39710,
AT2G37478, CRK40, WRKY65, THY-1, FD3, PSBP-1, AT1G57765, AT5G43540, AT5G35320, AT3G26960, MIR171c, AT5G18140, AT1G07450, CTF7, ATL8, AT5G26620, AT1G74450, AT1G15010, AT5G27980, SUT4, AT3G61550, AT2G42100, AT2G18600, PIN7, AT2G17710,
AT2G40990, AT2G38950, PIP2;8, AT5G19970, AT5G44350, IBH1, RECQSIM, ZFP8, LSD1, SDG40, CDF3, AT4G35030, ISPF, AT2G41475, AT5G63700, AT1G06560, AT1G17350, AT1G29110, AT1G15140, AT1G70581, AT3G13226, APE2, SK41, AT5G32450, AT3G06620,
SWEET13, AT1G21530, NS2, AT2G32190, UNE9, LCR46, AT1G22403, EXGT-A3, AT3G49796, AT4G03740, AT4G36988, AT5G60840, NF-YA6, ATX1, AT5G18840, AT3G46300, AT2G06420, SIP4, SWEET14, NUDT24, AT4G29700, AT5G42430, AT3G45242, PTR6, AT4G01090,
PRORP3, AT5G59105, AT1G52470, AT5G55950, LACS9, AT4G18905, MYB89, NDA2, TXND9, ECA2, AT4G34800, MEMB11, AT2G35580, UVR8, AT1G12310, AT4G26630, AT1G15165, AT4G27380, AT1G26520, AT1G58037, AT3G10300, DFL2, AT5G63740, AT3G50280, NF-YC11,
ATRPAC42, CDKD1;1, AT3G27200, AT1G21440, AT4G18810, PMZ, UMAMIT1, AT1G23100, RAP2.4, PIP3, AT3G25810, AT5G55720, LCR2, IRX3, AT5G24070, cpHsc70-2, AT1G09665, AT1G03620, AT5G06730, AT5G43535, AT5G23970, GC1, AT1G04770, ATPXG2, AT3G21475,
PEX3-1, AT2G16586, AT4G02940, AT1G10750, ABCG6, AT5G05050, AT3G17570, GSH1, AT2G29020, AT3G15585, AT1G52180, INT2, AT2G34810, ADK1, AT1G49570, APT4, CYP705A2, AT3G03773, CHL-CPN10, TLP18.3, HSF4, AT5G28470, AT3G27835, AT1G34160, AT1G67025,
AT3G57880, AT1G06645, ABCG18, AT3G07190, NPSN13, AT1G01355, AT1G07300, AT4G08176, AT5G54000, AT3G61720, RALFL26, PPC1, AT1G75530, AT4G36140, AT3G61389, TBP1, PAP17, AT1G44478, AT5G03820, AT5G58150, AT2G24650, AT2G32150, OFP15, AT4G16550, AT1G55880,
AT4G32272, AT3G13880, CID6, QWRF4, WRKY49, AT4G37290, WRKY62, AT3G19940, AT1G47940, AT1G77855, APC4, AT4G32475, UFD1, AT1G34360, AT4G26650, AT4G08170, FHY3, ABCB21, AT5G27340, AT3G50123, AT3G22057, AT4G15710, AT5G08750, SWEET4, AT3G48480,
SAUR19, AT1G12460, AT1G61750, ATGA2OX1, CER1, TRY, PELPK1, AT1G06630, SMAP1, 5PTASE11, INV-E, AT1G60400, NGA3, AT5G54148, AT2G21420, AT5G52330, AT3G09430, AT4G12210, AT1G31620, AT2G28940, AT2G07760, AT5G46440, AT4G08790, AT3G48180, AT1G19485,
ACLA-2, AT2G24020, AT2G04865, AT5G38810, AT1G44970, NIP4;2, AT4G22485, COQ3, LOJ, AT2G21220, AT1G11660, AT4G00420, ATI2, MIOX1, PYD4, AT3G47610, REV1, AT5G64110, DRD1, AT5G61570, AT5G19880, AT5G53380, LAP1, FMN/FHY, AT2G28105,
WAVE5, SRO2, AT2G39490, AT5G07475, AT5G37690, AT2G39640, BGLU29, AT3G59200, AT3G45720, AT4G36640, AT5G43745, AT1G28120, AT2G44120, emb2191, AT1G10440, PDLP4, AT3G28620, AT1G52590, MTPB1, AT4G08345, JAZ10, UGT75B2, AT5G22520, NAC074, AT2G47440,
LPR1, AT2G16380, XBAT33, AT1G32928, AT4G10430, eIFiso4G1, DDB1B, PLIM2a, AGL21, AT2G33175, RTFL5, AT5G43530, ABF3, AT1G69470, AT2G24670, AT4G39720, ACA.l, IMPA-5, AT1G19930, AT2G14860, ADL6, MAPKKK18, ERF1, AT1G77670, AT1G61900,
CYP71B31, ACA10, AT1G15385, PP2C5, FCA, AT3G22022, AT1G66220, AT4G22050, LYK2, AOC2, AT1G18990, AT3G31402, AT2G31141, ZIP11

Family: MYB
Product: myb domain protein 27
GEO sample: GSM1925434
